Organism: Mus musculus
Source: Mouse Genome Informatics, Mammalian Phenotype annotations of single-gene genotypes

Genes whose perturbation gives this phenotype (1):
- Rogdi (rogdi homolog): Rogdi<tm1.2Ics>/Rogdi<tm1.2Ics> PMID:38172607

Phenotype: thin hippocampus stratum oriens
decrease in the width of the layer that is part of the CA fields of the hippocampus consisting of a narrow relatively cell free layer located deep to the pyramidal cell layer extending through areas CA1, CA2 and CA3
Identifier: MP:0012446
Parent terms: is a abnormal hippocampus stratum oriens morphology
